PMC2872012__F4
Homo sapiens, Harmonizome dataset PFOCR Pathway Figure Associations 2023

Functional genetic network as defined by the bioPIXIE tool (Myers et al (Pathway Figure Optical Character Recognition, )

Study: PMC2872012
Link: https://pfocr.wikipathways.org/figures/PMC2872012__F4.html
Set type: pathway

Genes (9):
LEO1 VPS29 VPS36 VPS8 RIC1 VPS72 SAP30 RTF1 VPS18
